Aspergillus nanangensis: curated Gene Ontology annotations
Source: UniProt-GOA
Evidence codes: ISS sequence or structural similarity

L-tryptophan 2,3-dioxygenase activity (molecular function, GO:0004833)
- nanC (Indoleamine 2,3-dioxygenase nanC): enables, ISS

indoleamine 2,3-dioxygenase activity (molecular function, GO:0033754)
- nanC: enables, ISS
